Organism: Sus scrofa
Source: Gene Ontology annotations
Aspect: molecular function
Evidence codes: IBA biological aspect of ancestor; IEA electronic annotation

Genes annotated directly (1):
- CYP24A1 (cytochrome P450 family 24 subfamily A member 1): enables, IBA; IEA

GO term: 25-hydroxycholecalciferol-24-hydroxylase activity
Catalysis of the hydroxylation of C-24 of 25-hydroxycholecalciferol (25-hydroxyvitamin D3) to form 24(R),25-dihydroxycholecalciferol.
Identifier: GO:0008403
Synonyms: 25-hydroxyvitamin D3 24-hydroxylase activity
Parent terms: is a oxidoreductase activity, acting on paired donors, with incorporation or reduction of molecular oxygen; is a vitamin D 24-hydroxylase activity
